# Atrial Remodeling

Organism: Rattus norvegicus
Source: Rat Genome Database disease ontology annotations
Evidence codes: IEP expression pattern

Long-term changes in the electrophysiological parameters and/or anatomical structures of the HEART ATRIA that result from prolonged changes in atrial rate, often associated with ATRIAL FIBRILLATION or long periods of intense EXERCISE.

Genes annotated directly (1):
- Mir21 (microRNA 21): treatment, IEP PMID:30203914

Identifier: DOID:9002312
Synonyms: Atrial Cardiac Remodeling; Atrial Myocardial Remodeling; Atrium Remodeling; Electrical Remodeling
Parent terms: is a Pathologic Processes; is a Anatomical Pathological Conditions
